microRNA set: primary adaptive immune response involving T cells and B cells (GO:0090721)
Species: Mus musculus
Database: miEAA, GO Annotations indirect mature

microRNAs (36):
mmu-miR-10a-5p mmu-miR-10b-5p mmu-miR-1195 mmu-miR-1199-5p mmu-miR-129-5p mmu-miR-139-5p mmu-miR-186-5p mmu-miR-1941-5p mmu-miR-1946a mmu-miR-290a-5p mmu-miR-291a-5p mmu-miR-291b-5p mmu-miR-292a-5p mmu-miR-3082-5p mmu-miR-3086-5p mmu-miR-3089-5p mmu-miR-30b-5p mmu-miR-3102-5p mmu-miR-323-5p mmu-miR-339-5p mmu-miR-3473d mmu-miR-384-3p mmu-miR-450b-5p mmu-miR-466q mmu-miR-5126
mmu-miR-539-5p mmu-miR-541-5p mmu-miR-674-5p mmu-miR-706 mmu-miR-709 mmu-miR-743a-3p mmu-miR-743b-3p mmu-miR-759 mmu-miR-804 mmu-miR-876-5p mmu-miR-883b-5p
